# Tremor

Organism: Homo sapiens
Source: Harmonizome dataset CTD Gene-Disease Associations
Set type: disease
Association: gene-disease associations by manual literature curation
Measurement: association by literature curation

An unintentional, oscillating to-and-fro muscle movement. (Human Phenotype Ontology, HP_0001337)

Genes (1074):
CYP2D6, HTR1A, CHRM4, SCN8A, ADRB2, TRH, ADORA2A, FOS, CASP3, CYP3A4, MAPK1, TNF, SLC22A2, MAPK3, DRD2, BCL2, PRL, ABCB1, BAX, CAT, KCNH2, BDNF, JUN, IL6, CYP1A2,
NOS2, ACHE, EGR1, NPY, PENK, IL1B, DRD1, SOD1, TH, NR3C1, HTR2A, REN, MAOA, CRH, AKT1, TAC1, SOD2, ADRB1, CYP1A1, IL10, GSK3B, CYP2C9, TP53, RELA, HTR2C,
POMC, CYP2C19, CASP9, HMOX1, CXCL8, CREB1, MAPK8, FAS, CYP2E1, NFKB1, BCHE, CASP7, SLC6A4, GAD1, PTGS2, IFNG, ARC, VEGFA, NR1I2, CCL2, CNR1, INS, HSPA5, SLC6A3, CYP3A5,
OPRM1, MYC, DDIT3, GSTP1, CES2, GFAP, PARP1, JUNB, APP, DUSP1, CYP2B6, GNAI2, AVP, DBH, ASNS, GRIN2A, BCL2L1, NOS1, CASP8, ADRB3, NPPA, TGFB1, IL4, CCND1, IGF1,
NFE2L2, ABCG2, GRIN1, GABRA1, GRIN2B, NFKBIA, FNDC4, LHB, ALB, NUPR1, GAP43, G6PD, CHRM1, GAL, CYCS, CTNNB1, CDKN1A, MPO, GCLC, FSHB, DEPP1, GRIA2, ODC1, ABCC2, HTR7,
HMGCS1, EGFR, FN1, FGF2, SLC2A3, TAGLN, GRIA1, NGF, AGT, CHRNB2, IL2, PPP1R1B, EDN1, PLAT, WIPI1, CHRM2, HRH1, SERPINE1, CHRNA4, GSR, COL1A1, MAOB, ESR1, OXT, GRIK2,
GABRB2, FOSB, OPRK1, DRD4, CDKN1B, NTRK2, NR4A1, MT2A, LEP, GDPD3, STAT3, TIMP1, KCNJ6, CALR, VCAM1, GABRG2, BNIP3, RGS2, HTR1B, CHAT, CDK1, CCL5, GSTM1, GADD45A, CCN2,
CTSL, SCD, FABP1, MAPK14, ABCC3, ADORA1, NR0B2, GJA1, CLU, SPP1, COMT, IL1A, DRD3, PPARG, CALCA, MSMO1, SLC6A2, ALDH1A1, SLC22A1, CAMK2A, GLUL, KCNJ3, PDYN, HSPA8, SNCA,
RET, ARNT, HTR6, NQO1, ATP1A1, CYP1B1, GRIK5, CEBPB, XIAP, PPP1R15A, GRM1, ICAM1, HSP90AA1, LSS, STAR, EPHX1, PRKCD, SIGMAR1, INHBE, EIF2S1, S100B, ATF3, ABCB11, ST13, UCHL1,
SLC22A3, CES1, HSPB1, CCNB1, AHR, NR4A2, AR, NPPB, XDH, VIM, HSPD1, DDC, GRIN2C, MMP2, CYP2C8, CHRM3, BID, CDK5, TFRC, STIP1, EGR2, ABCC1, CD44, MAP2, HERPUD1,
SLC1A1, CYP2A6, SQSTM1, AKT2, EDNRB, AIFM1, GOT2, ADRA2A, SLC2A1, KCNA5, CHRNA3, IL12B, PRKCE, CRYAB, GAPDH, CALM1, CA2, PRKCB, EIF2AK3, ABCC4, GAD2, SULT1A1, POR, F3, ENO1,
MMP9, BIRC5, IGFBP3, SP1, GNAS, GPX1, GPT, MCL1, LDLR, SREBF1, HTR3A, PCNA, CFLAR, UBC, NR1I3, TIMP2, GEM, CCND3, HIF1A, HPN, NTS, MAP2K1, EFNB3, NEFH, PLCB1,
CREM, SLC1A2, HOMER1, DCAF8, HSPA1A, TNFSF10, PDIA6, SLC18A2, ADRA1A, CYP11A1, RB1, SCN1B, CEBPA, HSD11B2, MT1A, PHGDH, CTSB, FASLG, MBP, MAPT, CDC42, LTF, DUSP6, HSPA4, PPP3CA,
CASP12, ARRB1, TF, TXN, HMGCR, PPARGC1A, SERPINA3, UCP2, RRM2, CTSD, CRP, SST, FOSL1, GRM5, S100A9, TNFRSF10B, DUSP8, LPL, TGFB2, ASAH1, GNAI1, PDE4B, CASP2, KLF4, TOP2A,
SOCS3, CXCL10, FOXO1, ATP2A2, GSTA4, TLR4, ADCY8, CYP17A1, CASP6, CHRNA5, STMN1, FOSL2, BCAT1, ITGB1, UGT2B17, KCNN2, CCL3, CCNA2, GOT1, GABRD, PHYH, PRKACA, KLF10, AP1S1, TXNRD1,
CAMK4, PRKCA, CDK2, SYN2, FKBP5, RYR2, GH1, OPRD1, CSF2, ALAD, TUBA4A, MYH7, RPS6KB1, MKI67, NREP, GABRA4, PPM1B, CDH1, ARRB2, PHB1, COQ8A, SLC11A2, TJP1, SLC22A5, EIF5,
CP, GPX3, ADCY7, GDF15, BAK1, SLC1A3, BAD, ARF1, CCNE1, PPARA, PRKCZ, MAFF, CCND2, NTF3, FYN, HRAS, GSTA2, SPSB1, DNAJB9, ITPR1, CHRNB4, CCK, LCN2, IGFBP1, RELN,
S1PR1, NPY1R, GCLM, PTK2, BBC3, THBS1, SLC40A1, GABRB3, CYBA, APEX1, HIGD1A, ID2, GDNF, CPT1A, LDHB, IDI1, DNAJB1, MDM2, GSTT1, TAAR1, DVL2, HEXA, RAMP2, MAP2K2, EEF1A1,
MMP3, ERN1, CDK4, HPCA, FASN, BAG3, CDKN2C, WNT5A, PVALB, ITGAM, JAK1, HINT1, PSMB2, FABP3, IVNS1ABP, CPSF6, SQLE, MEF2C, ALDH2, ACO2, AFP, ATP6V1B2, ZBTB16, RND3, TPI1,
H2AX, ADRA1B, PON1, GADD45G, LOX, SLC2A4, SOS1, PER1, GMFB, CHGA, HSPA1B, ACTA2, APOE, MAP1B, P4HA1, EIF4EBP1, JUND, PTGS1, UBA52, NSF, KCND2, MAPK9, GRIN2D, CTSK, GATA4,
MT1G, ENC1, EFNA2, RPL5, NCF1, S100A4, NOS3, LITAF, MMP13, TCF3, CALB1, HMGB2, XBP1, PLA2G4A, TSC22D3, CYP19A1, PPP5C, GABRA6, MTR, SLC13A2, CDC6, MTOR, TRIB3, TIMP3, PKM,
S100A8, RAD50, BTG2, GSTM3, SLC17A7, ARG2, CITED2, ATF4, ANXA2, GSTM2, SLC6A6, HTRA1, SRC, C3, CYBB, RAC1, HAL, MEF2A, HSPB6, ANXA5, MAP1LC3B, ALAS2, GRIA3, NCAM1, DDIT4,
PGK1, DLG4, GRM2, PRKAR2B, UGT1A1, PTK2B, TSC22D1, THY1, PARK7, GSTA1, IRS2, ALAS1, MMP1, DNMT1, DLAT, PGD, PKLR, ABAT, ENO3, GHRL, TXNIP, KRT8, GRK2, KCNJ5, OAT,
CCNB2, LAMB1, ADIPOR2, GRB14, GPD1, EN2, NFATC4, CASP1, TIMM17A, KYAT1, PGRMC1, DPP4, IL1R1, DHFR, COL3A1, PDK4, SLC3A2, HMBS, LAMC1, SCN10A, IGFBP5, DNAJA1, ME1, GABRA2, SYP,
POU5F1, HSP90B1, CREBBP, APEH, NDRG1, SYT4, SLCO4C1, TAP1, NES, SSTR2, UNG, RBL2, THRSP, SGK1, ATRX, DMD, HSPA9, GOLT1B, GRIK3, NEFL, TTR, NCEH1, CXCL2, ILKAP, SELL,
FKBP4, ABCA1, HSPH1, IL12A, ERBB2, CRHR1, HSD3B2, CKB, RGS4, FCGR2B, LDHA, FKBP1B, AADAT, PRKCI, GCG, NEFM, ACTG1, HDC, SNAP25, MGMT, UBE2D2, TIMM10B, TNFRSF1A, ALDOA, GRIN3B,
GRIK4, NINJ1, SRM, EPO, PDIA4, ITGB5, SERPINI1, NOX4, SLC19A1, NME1, NRP1, GABRB1, BAG1, KCNA1, NGFR, IGF1R, UCP1, BDKRB2, ACADM, ACACA, CDKN2A, VGF, ATP5PD, STX3, HPCAL1,
PPP3R1, MT1X, NUDC, HSPE1, TNFSF9, AVPR1A, BCL2L11, CHRNA7, SLC22A7, PLCG1, CBR1, CFTR, CLIC1, STAT6, RAPGEF4, KCNE1, CCPG1, PPBP, FMO1, GPNMB, CDC25A, HSPA2, GCH1, ITGA2, RND1,
NOL3, APOA2, CD47, PPP2CA, DKK1, BHMT, HAVCR1, AKR1A1, APOA1, IRS1, PTEN, IL5, SDS, PINK1, TK1, HMGCS2, ANXA1, PDIA3, MACROH2A1, EGF, GLUD1, GSTO1, IL13, GCNT2, SYNE1,
GSK3A, OGA, ACACB, ECHS1, RTN4, CHRM5, PDE10A, CD58, FDFT1, FOXO3, GNRH1, IL1RN, CALM2, ETFB, PSMC3, ACSL6, MSH2, MT3, CPPED1, PRDX2, TYMS, SLC17A6, GRM4, FABP7, SLC7A5,
MAP3K5, NR3C2, KLF6, INHA, SLIT2, DNAJA2, IFNA1, ATP5F1B, PRNP, GALNT10, CYP4F2, AZIN1, GLDC, SRGN, EGR3, KDR, MT1F, GPAT3, DPYSL2, NDRG2, PALLD, RPS6, PLN, PCK1, HTR1D,
VLDLR, GNAT1, DHCR24, HBEGF, CXCR4, TGIF1, TNC, PRKACB, WSB1, HSF1, GHR, HSD11B1, TGFBR2, RPSA, PSMD1, HDAC2, RAMP1, FGF1, NFKBIZ, LBP, TNFAIP3, STBD1, ARL4C, NPL, PPP1R2,
NRN1, GNAI3, HTR2B, GRM7, GABBR2, EIF2AK2, MLX, SFPQ, ADA, ACP5, CDH11, RACK1, GNAQ, ASPH, AKR7A3, ABCA5, UGT1A6, NAB1, SELENOP, IL2RA, CD74, APOA4, APAF1, ARHGAP45, SENP6,
RBM17, BACH1, CD14, ATF2, EPHX2, CHAC1, CST3, PLP1, INA, ADM, ID3, CAPG, CA3, USP2, TUBB, PSEN1, EFNA1, TNNT2, EIF2A, C21orf91, EPG5, MANBA, RBM15, SLC47A1, GRK3,
MAG, GABARAPL1, PDE4A, CAMK2D, TGFA, PSMA1, NR2F1, EEF2K, DES, ANXA4, UGCG, WEE1, UBE2C, CD36, DCLK1, AOC1, LMCD1, UBE2L3, PHIP, THRA, GSS, GRM3, MAP3K1, SRP9, COL1A2,
SMAD1, KYNU, POLA1, CDH2, FUBP1, PC, HPX, DFFA, UGDH, TAT, MME, C1S, EIF4E, RHOB, INHBA, GRIK1, HNRNPH3, SOX13, STAT1, SLC25A37, KCNJ11, PPM1A, CD55, ATF6, BDKRB1,
ALDOC, PRLR, MGST1, PSAP, PSMC5, ADCY5, MAP4, EFHD1, SYN1, GRINA, ATP5F1D, GFRA2, GLS2, ARHGEF7, EFNB1, MAP1A, BET1L, EZR, TFPI2, CTH, NR1D1, GSTT2, EIF4B, NABP1, SET,
VIP, TGFBR1, CLDN1, SAT1, WNT10B, EIF1AX, CHGB, PJA2, RIOK3, CACYBP, CARTPT, RANBP1, SERPINH1, NUCLEOLIN, VDR, MTHFSD, NCAN, THRB, ECH1, HSPA1L, APOD, ERP29, MAFG, PAX6, TRPV1,
CMTM6, BMP2K, TK2, HPCAL4, MAX, SIVA1, SEMA4D, TUBA1B, RASGRP1, HDAC5, TGFBR3, FCGR2A, GDF10, RUNX3, ADIPOQ, PDCD4, MAP2K6, CX3CL1, ATP7A, GPD2, SPARC, G6PC1, SREBF2, SIRT1, RASD1,
HSD17B4, PECR, BIRC3, PRKCG, AGRN, ABHD4, MDM4, SC5D, MAP3K8, NOVA1, KLHL24, PGAM1, EFNA3, GRIN3A, TPH2, FBXW5, SEMA4B, PPARD, LY96, CACNA2D1, ALOX12, NDUFS1, PPIA, DBP, BIK,
TFF1, E2F1, RGS8, GRIA4, SLC32A1, PPAN, FADD, PIK3R2, MGLL, UPP1, EIF1, APLP2, CEBPD, KIF20A, KRAS, PLXND1, DUT, ABCA2, TRIP11, VCAN, GPC1, UBB, HRK, CYP26A1, LEPR,
LIPG, CCNL1, SEL1L, RASGRF1, GABPA, KDM4B, FEN1, C1QB, DNAJC3, KLF9, TNFSF11, OGG1, PGR, ACTB, KCNQ1, PCDH7, LSP1, HERC5, RGS16, IGFBP2, PTX3, HELLS, CKM, SCN3A, EIF2B4,
DTX4, SLC12A6, CAV1, SENP7, PKNOX2, SLC75A1, AFMID, PLCXD1, ITGA5, CCNA1, MTHFD2, RACGAP1, HYOU1, ASPA, SCARB1, TNFRSF11B, SMAD2, HNF4A, SMAD3, ATP5F1A, CDC20, FOLR1, GLS, GPX2

Link: http://ctdbase.org/detail.go?type=disease&acc=MESH:D014202
